Organism: Caenorhabditis elegans
Source: Alliance of Genome Resources disease annotations
Evidence codes: IEA electronic annotation

Associated genes (1):
- let-363 (Target of rapamycin homolog): implicated via orthology, IEA based on MTOR (Hsa)

Disease: kidney angiomyolipoma
Identifier: DOID:8411
Synonyms: angiomyolipoma of kidney; renal angiomyolipoma
Parent terms: is a kidney benign neoplasm; is a angiomyolipoma
